Set: GOMF_TRANSCRIPTION_REGULATOR_INHIBITOR_ACTIVITY
Species: Mus musculus
Database: MSigDB 2026.2.Mm, GO molecular function
Description: transcription regulator inhibitor activity
Exact source: GO:0140416

Members (43):
- Ncoa2 (nuclear receptor coactivator 2)
- Sin3a (SIN3 transcription regulator family member A)
- Smad7 (SMAD family member 7)
- Ddit3 (DNA-damage inducible transcript 3)
- Smad6 (SMAD family member 6)
- Taf3 (TATA-box binding protein associated factor 3)
- Wwp2 (WW domain containing E3 ubiquitin protein ligase 2)
- Hes6 (hairy and enhancer of split 6)
- Tcf23 (transcription factor 23)
- Pkd2 (polycystin 2, transient receptor potential cation channel)
- Elk1 (ETS transcription factor ELK1)
- Sirt1 (sirtuin 1)
- Tsc22d3 (TSC22 domain family, member 3)
- Dact1 (dishevelled-binding antagonist of beta-catenin 1)
- Id3 (inhibitor of DNA binding 3)
- Keap1 (kelch-like ECH-associated protein 1)
- Pias1 (protein inhibitor of activated STAT 1)
- Sri (sorcin)
- Trib1 (tribbles pseudokinase 1)
- Nkx3-1 (NK3 homeobox 1)
- Anxa4 (annexin A4)
- Id4 (inhibitor of DNA binding 4)
- Nfkbia (nuclear factor of kappa light polypeptide gene enhancer in B cells inhibitor, alpha)
- Ctnnbip1 (catenin beta interacting protein 1)
- Lyar (Ly1 antibody reactive clone)
- Hexim1 (hexamethylene bis-acetamide inducible 1)
- Id1 (inhibitor of DNA binding 1, HLH protein)
- Pias2 (protein inhibitor of activated STAT 2)
- Pkd1 (polycystin 1, transient receptor potential channel interacting)
- Dnajb1 (DnaJ heat shock protein family (Hsp40) member B1)
- Daxx (Fas death domain-associated protein)
- Pias3 (protein inhibitor of activated STAT 3)
- Zfp451 (zinc finger protein 451)
- Pura (purine rich element binding protein A)
- Snip1 (Smad nuclear interacting protein 1)
- Taf1 (TATA-box binding protein associated factor 1)
- Pias4 (protein inhibitor of activated STAT 4)
- Nr0b2 (nuclear receptor subfamily 0, group B, member 2)
- Nfkbil1 (nuclear factor of kappa light polypeptide gene enhancer in B cells inhibitor like 1)
- Uaca (uveal autoantigen with coiled-coil domains and ankyrin repeats)
- Tfdp1 (transcription factor Dp 1)
- Per2 (period circadian clock 2)
- Id2 (inhibitor of DNA binding 2)
